GO term: regulation of bone development
Species: Canis lupus familiaris
Database: Gene Ontology annotations
Description: Any process that modulates the frequency, rate or extent of bone development.
Identifier: GO:1903010
Parent terms: is a regulation of multicellular organismal development
Regulates: regulates bone development
Child terms with annotated genes: negative regulation of bone development (1); positive regulation of bone development (1)
Aspect: biological process
Evidence codes: IEA electronic annotation

Genes annotated directly (1):
- TNN (tenascin N): involved in, IEA

Further genes annotated to more specific terms (2):
TMEM119, BGLAP
